increased lean body mass
Rattus norvegicus, Rat Genome Database, Mammalian Phenotype annotations

greater amount of the fat-free physical bulk or volume of the body including all its components except adipose (fat) tissue

Identifier: MP:0003960
Parent terms: is a abnormal lean body mass

Genes whose perturbation gives this phenotype (1):
- Bscl2 (BSCL2 lipid droplet biogenesis associated, seipin): PMID:25934999
